Organism: Arabidopsis thaliana
Source: Gene Ontology annotations
Aspect: molecular function
Evidence codes: IEA electronic annotation

Genes annotated directly (3):
- AT1G60700 (SMAD/FHA domain-containing protein): enables, IEA
- AT1G75530 (Forkhead-associated (FHA) domain-containing protein): enables, IEA
- emb1967 (Forkhead-associated (FHA) domain-containing protein): enables, IEA

GO term: G-quadruplex RNA binding
Binding to a G-quadruplex RNA structure, in which groups of four guanines adopt a flat, cyclic hydrogen-bonding arrangement known as a guanine tetrad.
Identifier: GO:0002151
Synonyms: G quadruplex binding; G quartet RNA binding
Parent terms: is a RNA binding
